# Reduced beta/alpha synthesis ratio

Organism: Homo sapiens
Source: Human Phenotype Ontology gene annotations

A reduction in the ratio of production of beta globin to that of alpha globin. This is the major abnormality in the various forms of beta thalassemia.

Genes with this phenotype in their diseases (2):
- GeneID:109580095: beta-thalassemia HBB/LCRB (OMIM:613985)
- HBB (hemoglobin subunit beta): Hemoglobin D disease (ORPHA:90039, frequent); beta-thalassemia HBB/LCRB (OMIM:613985)

Identifier: HP:0011906
Parent terms: is a Imbalanced hemoglobin synthesis
